# GCUGGCU

Organism: Mus musculus
Source: miEAA, miRBase Seed family mature

microRNAs (1):
- mmu-miR-7087-3p
